# abnormal heart septum morphology

Organism: Mus musculus (genes given as human orthologs)
Source: Harmonizome dataset MPO Gene-Phenotype Associations
Set type: phenotype
Association: gene-phenotype associations from phenotyping studies of knockout mice
Measurement: association by various assays depending on phenotype

any structural anomaly of the thin membranous structure between the two heart atria, the atria and the ventricles, or the thick muscular structure between the two heart ventricles (Mammalian Phenotype Ontology, MP_0006113)

Genes (246):
NOS3, AGTR2, CNTRL, EPHA3, TBX1, MYL2, CIROZ, SMYD1, BMP4, FUZ, DNAAF4, TGFBR3, EP300, CYP51A1, FKBP1B, PKD2, MMP9, ODAD2, IFT74, CSRP3, NEK8, DNAI1, AP2B1, CC2D2A, IFT25,
OPA3, DCHS1, MYCN, EDN1, SEMA3C, NCOR2, GDF1, TAB1, GRK2, PLXND1, PNPLA2, HSD17B7, IGF2, CHRD, MYH10, ADAM17, PDLIM3, CAV1, PTPN11, MEN1, HEXIM1, CFC1, KAT6A, RXRA, PRDM1,
DVL3, ECE1, GBE1, HEY2, TXNRD2, MYLK3, ATP2A2, WDPCP, VANGL2, PDGFRA, HSPB8, OSR1, INS, LTBP1, NODAL, ANKS6, GJA1, MRTFB, SOX4, PLVAP, JARID2, FGFRL1, EFNA1, SALL4, HAND1,
SIRT1, SNX17, CHD7, SOX11, BAZ1B, NTF3, PPP1R13L, ADAM19, CXCR4, TCTN2, GPC3, LRP2, PCSK5, JMJD6, TGFB2, FOXP1, HAND2, PAX3, RIPPLY3, ARID1A, NPRL3, FOXC2, BMPR2, EPO, PKD1,
PSEN1, FENDRR, NTRK3, ACVR2B, DAND5, IDUA, CREBBP, NXN, COL1A1, DNM2, KIFAP3, MEGF8, TBX5, PLAGL1, SSR1, SMARCA4, BICC1, PEPD, DNAH5, NF1, DHRS3, ZFPM2, PIP5K1C, LBX1, TRIP11,
GATA5, FKBP1A, HOXA3, PCSK6, CCN1, CRKL, IFT88, ROR2, LEFTY1, DNMT3B, PDPN, NIPBL, IGF2R, NFATC1, VCAM1, SUFU, HHEX, NSD2, PTK7, DYNC2H1, KDM6A, SCN8A, PNN, CALR, ACKR3,
HOXA1, NRP1, TBC1D32, PITX2, IFT140, SOS1, TNNI3, TMEM67, CPLANE1, PHC1, DCTN5, YWHAE, DNAH11, SLC39A4, FREM2, DRC1, CCN3, JUN, ABL1, DOCK1, FLNA, ATE1, DVL2, PPARG, FGFR2,
ZIC3, VEGFA, CCDC39, PBRM1, IFT172, MMP21, TBX3, RYR2, TLL1, NKX2-5, AIP, ZBTB14, EPOR, GYS1, RERE, GJA5, HECTD1, CITED2, PARVA, FBLN1, SH3PXD2B, B9D1, MGRN1, LUZP1, IL6,
HOXB4, RFX3, HEG1, RNF4, FGF19, FOXC1, THBS1, ALDH1A2, SEMA3D, PDS5B, LIN28A, PDS5A, PRICKLE1, RYR1, KLF3, ADAMTS6, TFAP2A, NACA, SRSF10, DAAM1, OVOL2, DES, KIF7, XIRP2, ROBO1,
LRP1, SMAD7, FES, EDNRA, CAV3, RAF1, NDST1, SMAD6, RDH10, HDAC2, LEFTY2, LY6E, CEP290, KLK3, FAT4, AKAP12, EGLN1, GBX2, CXCL12, DAW1, GATA4

Link: http://www.informatics.jax.org/searches/Phat.cgi?id=MP:0006113
